# Human coronavirus HKU1 nsp7 (gene: orf1ab)

Organism: Homo sapiens
Source: Enrichr library Virus-Host PPI P-HIPSTer 2020
Set type: human proteins that interact, or are predicted to interact, with a virus or viral protein
Resource: http://phipster.org/

Genes (38):
CTNNB1 RAC1 YWHAQ EZR BRCA1 HSPA5 YWHAE YWHAZ GRB2 RHOA RHOG HBE1 RAD23B PXN HSPA4 YWHAH CDC42 STAT1 BAIAP2L1 EP300 SFN MSN HSPA8 ESR1 UBC
FN1 STAT3 YWHAG RHOB SRC YWHAB VARS1 SPTBN1 B2M UBD BAG3 APP CALM1
